PMC10608450__F5
Homo sapiens, Harmonizome dataset PFOCR Pathway Figure Associations 2024

Protein–protein interactions between 341 members of antimicrobial peptides in Trachinotus ovatus (Pathway Figure Optical Character Recognition, )

Study: PMC10608450
Link: https://pfocr.wikipathways.org/figures/PMC10608450__F5.html
Set type: pathway
Association: protein-pathway associations extracted from figures in published literature
Measurement: association by literature curation

Genes (7):
- APP (amyloid beta precursor protein)
- CHGA (chromogranin A)
- ADK (adenosine kinase)
- CXCL14 (C-X-C motif chemokine ligand 14)
- PLA2G1B (phospholipase A2 group IB)
- CALCB (calcitonin related polypeptide beta)
- NCAN (neurocan)
